# definitive hemopoiesis

Organism: Sus scrofa
Source: Gene Ontology annotations
Aspect: biological process
Evidence codes: IEA electronic annotation

A second wave of blood cell production that, in vertebrates, generates long-term hemopoietic stem cells that continuously provide erythroid, myeloid and lymphoid lineages throughout adulthood.

Genes annotated directly (3):
- KMT2A (lysine methyltransferase 2A): involved in, IEA
- LYL1 (LYL1 basic helix-loop-helix family member): involved in, IEA
- MFAP5 (microfibril associated protein 5): involved in, IEA

Identifier: GO:0060216
Synonyms: definitive haemopoiesis; definitive hematopoiesis
Parent terms: is a hemopoiesis
